Merlangius merlangus: curated Gene Ontology annotations
Source: UniProt-GOA
Evidence codes: IDA direct assay

calcium ion binding (molecular function, GO:0005509)
- P02621 (Parvalbumin beta): enables, IDA PMID:3390436
